Organism: Saccharomyces cerevisiae S288C
Source: Gene Ontology annotations
Aspect: cellular component
Evidence codes: NAS non-traceable author statement

Genes annotated directly (7):
- SEC62 (Sec63 complex subunit SEC62): located in, NAS PMID:20826819; NAS PMID:24519942
- SEC72 (Sec63 complex subunit SEC72): located in, NAS PMID:20826819; NAS PMID:24519942
- SEC61 (translocon subunit SEC61): located in, NAS PMID:24519942
- SSS1 (translocon subunit SSS1): located in, NAS PMID:24519942
- SBH1 (Arf family guanine nucleotide exchange factor SBH1): located in, NAS PMID:24519942
- SEC66 (Sec63 complex subunit SEC66): located in, NAS PMID:20826819; NAS PMID:24519942
- SEC63 (protein-transporting protein SEC63): located in, NAS PMID:20826819; NAS PMID:24519942

Complexes and other annotated entities (2):
- SEC62-SEC63 complex: located in, NAS PMID:20826819
- Translocon complex: located in, NAS PMID:24519942

Further genes annotated to more specific terms (4):
- SRP101 (signal recognition particle receptor subunit alpha)
- SRP102 (Signal recognition particle receptor subunit beta)
- SSH1 (Ssh1p)
- SBH2 (Arf family guanine nucleotide exchange factor SBH2)

GO term: rough endoplasmic reticulum membrane
The lipid bilayer surrounding the rough endoplasmic reticulum.
Identifier: GO:0030867
Synonyms: RER membrane; rough ER membrane
Parent terms: is a endoplasmic reticulum membrane; is a bounding membrane of organelle; part of rough endoplasmic reticulum
Child terms with annotated genes: signal recognition particle receptor complex (2); endoplasmic reticulum Sec complex (4); translocon complex (9)
